GO term: positive regulation of toll-like receptor 9 signaling pathway
Species: Canis lupus familiaris
Database: Gene Ontology annotations
Description: Any process that activates or increases the frequency, rate, or extent of toll-like receptor 9 signaling pathway.
Identifier: GO:0034165
Synonyms: positive regulation of TLR9 signaling pathway; positive regulation of toll-like receptor 9 signalling pathway
Parent terms: is a regulation of toll-like receptor 9 signaling pathway; is a positive regulation of pattern recognition receptor signaling pathway; is a positive regulation of intracellular signal transduction
Regulates: positively regulates toll-like receptor 9 signaling pathway
Aspect: biological process
Evidence codes: IEA electronic annotation; ISS sequence or structural similarity

Genes annotated directly (2):
- HMGB1 (high mobility group box 1): involved in, ISS
- TLR9 (toll like receptor 9): involved in, IEA; ISS

Genes annotated directly: involved in, IEA (10):
EGFR, PTPN22, SYK, RTN4, ADCY7, MSR1, RSAD2, TLR7, ZDHHC3, TLR8
